GO term: postsynaptic modulation of chemical synaptic transmission
Species: Homo sapiens
Database: Gene Ontology annotations
Description: Any process, acting in the postsynapse that results in modulation of chemical synaptic transmission.
Identifier: GO:0099170
Parent terms: is a modulation of chemical synaptic transmission
Child terms with annotated genes: regulation of protein catabolic process at postsynapse, modulating synaptic transmission (4); regulation of translation at postsynapse, modulating synaptic transmission (3)
Aspect: biological process
Evidence codes: IDA direct assay; IEA electronic annotation; IMP mutant phenotype

Genes annotated directly (1):
- TRIO (trio Rho guanine nucleotide exchange factor): involved in, IDA (occurs in glutamatergic synapse; occurs in hippocampal formation) PMID:26858404; IMP (occurs in glutamatergic synapse; occurs in hippocampal formation) PMID:26858404

Genes annotated directly: involved in, IEA (25):
ATG5, BRAF, CHRM1, CLMP, DCC, DRD2, GHRL, GHSR, GNAO1, GRM3, IGF1, INA, IQSEC1, NEFH, NEFL, NRGN, PLCB1, PPP3R1, PRKACA, RASGRF2, SLC1A1, SNX14, SORCS3, SYNPO, WNT5A

Further genes annotated to more specific terms (7):
- EIF4E (eukaryotic translation initiation factor 4E)
- MDM2 (MDM2 proto-oncogene)
- EIF4A3 (eukaryotic translation initiation factor 4A3)
- USP8 (ubiquitin specific peptidase 8)
- CYFIP1 (cytoplasmic FMR1 interacting protein 1)
- CDH1 (cadherin 1)
- FBXO2 (F-box protein 2)
